enterocyte
Danio rerio, Alliance of Genome Resources curated wild-type expression

An epithelial cell that has its apical plasma membrane folded into microvilli to provide ample surface for the absorption of nutrients from the intestinal lumen.

Identifier: ZFA:0009269
Synonyms: enterocytes
Parent terms: is a anatomical entity; is a brush border epithelial cell; part of intestinal epithelium
Child terms with annotated genes: lysosome-rich enterocyte (4)
Aspect: zebrafish anatomy

Genes expressed here (10):
- cftr (CF transmembrane conductance regulator): (Larval:Day 5, immunohistochemistry) PMID:20933420
- cse1l (chromosome segregation 1 like): (Larval:Day 5, immunohistochemistry) PMID:20933420
- fabp2 (fatty acid binding protein 2, intestinal): (Adult, immunohistochemistry) PMID:26658423; (Larval:Protruding-mouth, RNA in situ) PMID:19374549; 4 more
- nrg1 (neuregulin 1): (Adult, RNA in situ) PMID:28190554
- slc2a2 (solute carrier family 2 member 2): (Adult, RNA in situ) PMID:19776250
- slc34a2a (solute carrier family 34 member 2a): (Adult, immunohistochemistry) PMID:12488247
- slc34a2b (solute carrier family 34 member 2b): (Adult, immunohistochemistry) PMID:12488247
- slc3a1 (solute carrier family 3 member 1): (Larval:Day 5, RNA in situ) PMID:34338990
- slc7a9 (solute carrier family 7 member 9): (Larval:Day 5, RNA in situ) PMID:34338990
- stra6l (STRA6-like): (Larval:Day 5, RNA in situ) PMID:29176573

Further genes annotated to more specific terms (4):
- dab2 (DAB adaptor protein 2)
- amn (amnion associated transmembrane protein)
- tpte (transmembrane phosphatase with tensin homology)
- cubn (cubilin (intrinsic factor-cobalamin receptor))
